# cytoplasmic translational termination

Organism: Aspergillus nidulans FGSC A4
Source: Gene Ontology annotations
Aspect: biological process
Evidence codes: IBA biological aspect of ancestor; IEA electronic annotation

The process resulting in the release of a polypeptide chain from the ribosome in the cytoplasm, usually in response to a termination codon.

Genes annotated directly (3):
- ANIA_02063 (putative translation elongation factor EF-1 subunit): involved in, IEA
- ANIA_02080 (translation termination factor GTPase eRF3): involved in, IEA
- ANIA_08853 (translation termination factor snpA): involved in, IBA; IEA

Identifier: GO:0002184
Parent terms: is a translational termination; part of cytoplasmic translation
